TC-71
Homo sapiens, Harmonizome dataset COSMIC Cell Line Gene CNV Profiles

Set type: cell line
Association: gene-cell line associations by copy number variation of gene across cell lines
Measurement: copy number variation by microarray

High copy number (62):
VIRMA LOC100288748 ESRP1 INTS8 DPY19L4 NDUFAF6 TP53INP1 CCNE2 PLEKHF2 MIR3150B MIR3150A CFAP418 ENY2 SYBU RSPO2 TRHR NUDCD1 EMC2 EIF3E EBAG9 PKHD1L1 TMEM74 ZFPM2 ANGPT1 KCNV1
ABRA OXR1 TAF2 ENPP2 DSCC1 DEPTOR RNF139 SNTB1 TYW2 MTBP TMEM65 MTSS1 NDUFB9 TATDN1 FER1L6-AS1 COL14A1 MRPL13 ZNF572 FER1L6 SQLE WASHC5 NSMCE2 TRIB1 LINC00861 LRATD2
PCAT1 MIR1206 MIR1208 MIR1205 MIR1207 LINC02912 CCAT1 POU5F1B CSMD3 SNORD112 MIR1204 PVT1

Low copy number (2):
- IQSEC2 (IQ motif and Sec7 domain ArfGEF 2)
- KDM5C (lysine demethylase 5C)
